Nanger dama: curated Gene Ontology annotations
Source: UniProt-GOA
Evidence codes: ISS sequence or structural similarity

cytochrome-c oxidase activity (molecular function, GO:0004129)
- MT-CO3 (Cytochrome c oxidase subunit 3): enables, ISS

respiratory chain complex IV assembly (biological process, GO:0008535)
- MT-CO3: involved in, ISS

mitochondrial inner membrane (cellular component, GO:0005743)
- MT-CO3: located in, ISS

respiratory chain complex IV (cellular component, GO:0045277)
- MT-CO3: part of, ISS
